Holoprosencephaly and septo-optic dysplasia
Homo sapiens, PanelApp Australia gene panels (green: diagnostic grade; amber: borderline; red: low evidence)

This panel was developed and is maintained by VCGS.

Parent terms: is a Neurology and neurodevelopmental disorders

Genes on the panel (32):
- SHH (sonic hedgehog signaling molecule): green, (monoallelic; Holoprosencephaly 3 (MIM#142945)) PMID:22791840 PMID:19057928
- CDON (cell adhesion associated, oncogene regulated): green, (monoallelic; Holoprosencephaly 11, MIM# 614226; MONDO:0013642) PMID:21802063 PMID:26529631
- GAS1 (growth arrest specific 1): red, (monoallelic; Holoprosencephaly) PMID:21842183 PMID:20583177
- ZRSR2 (zinc finger CCCH-type, RNA binding motif and serine/arginine rich 2): green, (x-linked; Orofaciodigital syndrome XXI, MIM# 301132) PMID:38158857
- SOX2 (SRY-box transcription factor 2): amber, (monoallelic; Optic nerve hypoplasia and abnormalities of the central nervous system #206900; Microphthalmia, syndromic 3 #206900) PMID:35885948
- FGF8 (fibroblast growth factor 8): green, (monoallelic; Holoprosencephaly; MONDO:0016296) PMID:27363716 PMID:29584859
- DHCR7 (7-dehydrocholesterol reductase): green, (biallelic; Smith-Lemli-Opitz syndrome, 270400; alobar holoprosencephaly (HPE)) PMID:11562938 PMID:28805615
- TGIF1 (TGFB induced factor homeobox 1): green, (monoallelic; Holoprosencephaly 4, MIM# 142946; MONDO:0007734) PMID:10835638 PMID:16323008
- FGFR1 (fibroblast growth factor receptor 1): green, (monoallelic; Hartsfield syndrome, MIM# 615465)
- ZIC2 (Zic family zinc finger 2): green, (monoallelic; Holoprosencephaly 5, MIM# 609637; MONDO:0012322) PMID:9771712 PMID:11285244
- ARID1A (AT-rich interaction domain 1A): amber, (monoallelic; Coffin-Siris syndrome 2 #614607) PMID:35885948
- HESX1 (HESX homeobox 1): green, (both monoallelic and biallelic; Septooptic dysplasia, MIM# 182230)
- KMT2D (lysine methyltransferase 2D): green, (monoallelic; Kabuki syndrome 1, MIM#	147920) PMID:31846209 PMID:31282990
- PRDM15 (PR/SET domain 15): amber, (biallelic; Holoprosenephaly; Steroid resistant nephrotic syndrome) PMID:31950080
- CRIPTO (cripto, EGF-CFC family member): red, (monoallelic; Congenital nervous system disorder, MONDO:0002320, TDGF1-related) PMID:12073012
- SIX3 (SIX homeobox 3): green, (monoallelic; Holoprosencephaly 2, MIM# 157170; MONDO:0007999) PMID:10369266 PMID:16323008
- NODAL (nodal growth differentiation factor): red, (monoallelic; Heterotaxy, visceral, 5 (MIM#270100)) PMID:9354794 PMID:19064609
- PLCH1 (phospholipase C eta 1): amber, (biallelic; Holoprosencephaly 14, MIM#	619895) PMID:33820834
- TBC1D32 (TBC1 domain family member 32): green, (biallelic; Alsahan-Harris syndrome, MIM#621307; Orofaciodigital syndrome type IX, MIM#258865) PMID:31130284 PMID:36826837
- STIL (STIL centriolar assembly protein): amber, (biallelic; Microcephaly 7, primary, autosomal recessive, MIM# 612703) PMID:25218063
- RAD21 (RAD21 cohesin complex component): green, (monoallelic; Holoprosencephaly; Septo-optic dysplasia) PMID:31334757 PMID:32696056
- GLI3 (GLI family zinc finger 3): red, (monoallelic; Pallister-Hall syndrome, MIM# 146510) PMID:24736735
- SMC1A (structural maintenance of chromosomes 1A): green, (other; Epileptic encephalopathy, early infantile, 85, with or without midline brain defects, MIM#	301044) PMID:31334757 PMID:28166369
- GLI2 (GLI family zinc finger 2): green, (monoallelic; Holoprosencephaly 9, MIM# 610829; MONDO:0012563) PMID:14581620 PMID:17096318
- STAG2 (STAG2 cohesin complex component): green, (other; Holoprosencephaly 13, X-linked, MIM#	301043) PMID:31334757
- DLL1 (delta like canonical Notch ligand 1): red, (monoallelic; Neurodevelopmental disorder with nonspecific brain abnormalities and with or without seizures, MIM# 618709) PMID:31353024
- PRRX1 (paired related homeobox 1): green, (both monoallelic and biallelic; Agnathia-otocephaly complex, MIM# 202650) PMID:21294718 PMID:22211708
- SCN7A (sodium voltage-gated channel alpha subunit 7): red, (biallelic; Holoprosencephaly) PMID:32732226
- PPP1R12A (protein phosphatase 1 regulatory subunit 12A): green, (monoallelic; Genitourinary and/or/brain malformation syndrome MIM#618820) PMID:31883643
- DISP1 (dispatched RND transporter family member 1): green, (both monoallelic and biallelic; Holoprosencephaly 10, MIM#	621143) PMID:19184110 PMID:26748417
- PTCH1 (patched 1): green, (monoallelic; Holoprosencephaly 7, MIM# 610828) PMID:11941477 PMID:17001668
- CNOT1 (CCR4-NOT transcription complex subunit 1): green, (monoallelic; Holoprosencephaly 12 with or without pancreatic agenesis MONDO:0032787)
